microRNA set: AGFG1
Species: Homo sapiens
Database: miEAA, miRTarBase mature

microRNAs (15):
hsa-miR-548aj-5p hsa-miR-18a-5p hsa-miR-4735-3p hsa-miR-3121-3p hsa-miR-548x-5p hsa-miR-548g-5p hsa-miR-548aw hsa-miR-103a-3p hsa-miR-18b-5p hsa-miR-548f-5p hsa-miR-18a-3p hsa-miR-576-3p hsa-miR-7845-5p hsa-miR-1468-3p hsa-miR-24-3p
